Gene set: BL2847 (MED27)
Species: Homo sapiens
Database: Harmonizome dataset NURSA Protein Complexes
Set type: protein complex
Association: protein-protein complex associations by identification of protein in complex recovered using IP-MS
Measurement: protein complex by immuno-precipitation followed by mass spectrometry

Genes (177):
HLTF, HSPA2, EEF1A1, TUBB7P, EEF2, INTS7, HSPA1B, SUMO2, GPI, C4B, GAPDH, NOLC1, NAB1, RFC3, RBBP7, SF3A1, CSNK2A2, ACTG2, ANLN, LMO7, RFC5, IQGAP1, PHGDH, IDH2, HNRNPCL1,
DNM1L, NACA, EEF1A2, KPNB1, EEF1B2, TUBG2, SET, ZNF148, HSPA5, HSPA4, PCMTD1, TRIM28, ALDOA, B3GLCT, DNAJA1, PSMA3, CCT6A, EEF1D, PRKDC, HNRNPU, TRIM21, EIF4A3, PPP2CB, ZNF609, TUBB2A,
ANXA2, LDHB, PCBP3, FLII, CAPZA1, PCBP2, KNSTRN, TPI1, HSPA6, TUBA1C, HSPB1, NACC2, CDK11B, RAN, TARS2, TUBB6, EIF4A2, RBM25, U2AF1, USF2, GNPDA2, UBA1, DDX39A, GCN1, CCT5,
MYH10, VPS35, NUMA1, SNRNP200, TUBGCP3, DDX17, ST13, HSP90AA1, ENO1, ACTG1, INTS10, TRIP13, IGFBP3, INTS13, INTS6, VIM, TUBGCP6, POLR1C, RCN1, ZMYND8, SMARCC2, PCBP1, NACC1, INTS14, LDHA,
NAB2, YWHAG, HSPA9, KLC3, RUVBL2, TKT, SRBD1, USF1, WDR35, AMDHD2, VPS26B, NAP1L4, TARDBP, AHSA1, MATR3, HSPD1, CSNK2B, TBC1D5, INTS1, ZNF687, DCD, TCOF1, POLR1A, CENPE, GNPDA1,
PARP1, YWHAE, HNRNPK, PFKP, CNOT12, HSP90AB1, INTS5, PTBP1, HDAC1, DIAPH3, MAP7D3, YWHAB, UBA52, CLIC1, CCNB1, SCAF8, MED27, SMC3, TUBA3E, EPS15L1, GTF2I, MYH11, HSPA8, TUBB4B, DSP,
RPLP0, HNRNPC, FASN, ANXA1, LARS1, TOP2A, HCFC1, CCT4, CCT8, LRRFIP2, RFC2, PDIA6, CSNK2A1, RAD51, GATAD2B, ITSN1, TUBG1, ANAPC7, RACGAP1, HSPA1L, MAD1L1, ANP32B, ACTL6A, RFC4, CCAR2,
TUBB, YWHAZ
